Gene set: Formation of Incision Complex in GG-NER
Species: Homo sapiens
Database: Harmonizome dataset Reactome Pathways 2024
Link: https://reactome.org/PathwayBrowser/#/R-HSA-5696395
Set type: pathway
Association: protein-pathway associations from curated pathways
Measurement: association by literature curation

Genes (43):
GTF2H4, RBX1, ERCC5, SUMO1, SUMO2, ERCC1, UBB, UBC, CDK7, USP45, PARP1, MNAT1, CUL4A, UBE2I, GTF2H5, ERCC3, SUMO3, DDB2, PIAS3, UBE2V2, CCNH, CHD1L, UBA52, RAD23A, PIAS1,
RNF111, XPC, GTF2H1, UBE2N, PARP2, ERCC2, CETN2, XPA, DDB1, RPA1, RAD23B, CUL4B, ERCC4, GTF2H2, RPS27A, GTF2H3, RPA2, RPA3
